Set: Anterior Segment Dysgenesis
Species: Homo sapiens
Database: Harmonizome dataset DisGeNET Gene-Disease Associations
Description: Abnormal development (dysgenesis) of the anterior segment of the eye globe. These structures are mainly of mesenchymal origin. (Human Phenotype Ontology, HP_0007700)
Link: https://www.disgenet.org/browser/0/1/0/C3151617
Set type: disease
Association: gene-disease associations curated from genetic association studies
Measurement: genetic association by data aggregation from genome-wide association and other genetic association studies

Genes (12):
ATOH7, CPAMD8, CYP1B1, ELP4, FOXC1, FOXE3, PAX6, PITX2, PITX3, PTCH1, PXDN, TSC1
